Relations of Homo sapiens GOLGA8CP in curated interaction databases, through Pathway Commons

GOLGA8CP interacts with GOLGA8G (BioGRID) [PMID 33961781]; HNRNPU (IntAct/BioGRID) [PMID 30021884].